Clk (Clock)
Drosophila melanogaster, ChIP-Atlas target genes

Method: ChIP-seq peaks within 1 kb of the transcription start site, averaged over public experiments; at most 1,000 genes are listed

Genes ranked by mean peak score (1000):
ORY, Snx27, Meltrin, per, CG42673, Sar1, tim, CG6073, Map205, oaf, Slh, CG34130, alien, Try29F, CG18661, nmo, Pop4, RpL30, hts, CalpA, TER94, Socs36E, CG17681, Sec61alpha, Daxx,
CG5916, Mic26-27, PAN3, CG32486, CG42788, Wdr62, ast, S, ro, T48, Pdp1, RpL11, Tpst, CG46311, Nrg, Jupiter, CG14710, RpS30, ctrip, Vha55, Snx3, Srp14, EloB, RpL37A, RpL37-1, CG3548,
ATPsynF, mRpL13, CG10602, Spn, Tlk, Rala, Unc-76, CG16903, TRAM, Khc-73, msk, Arp3, Ziz, Obp28a, BTBD9, Atg8a, Sfp26Ad, Gpdh1, CG17746, stl, CycB, lace, CG1965, CG1105, bun,
nsl1, Acyp2, Idh3b, Rbfox1, CG11050, Lk6, PhKgamma, c(3)G, CG6966, Wee1, CG18011, promL, RhoGAP71E, CG7656, Pits, Ubc6, Snoo, CG7231, nudC, CG9674, Tsp42Ee, Tsp42Ed, CG14252, RpL3, CG6693,
FAM21, CG11180, Sans, SCCRO3, zpg, Rexo5, CG2321, CG2006, pico, Nup205, Sfmbt, CG5439, CG43925, CG2059, CG1677, Rab2, Mob4, Brr2, CG9175, CG10516, RpL23A, PolA1, Sap-r, mRpL47, Kdm3,
CG8176, CG2519, jar, CG11964, alt, CG7655, lute, trbd, dmt, CG13096, mad2, Tfb5, SelT, Rtnl1, CG31917, NHP2, atl, Syx18, RpL23, CG13531, Usp7, Zdhhc8, BCL7-like, Rrp42, Prosbeta1,
CASK, Sirt2, CG4360, yrt, vig, arr, ave, Rpn6, RpL14, Nelf-E, grsm, Spc25, Abl, CG4502, gnu, CG2924, CG5447, RpS29, ckn, CG5510, CG42340, CG3918, Bulli, CG10147, scrib,
plum, unc-5, glo, COX5A, cib, aux, CG31516, hppy, RpL32, CG7943, fwd, Cipc, RFeSP, trr, mRpL16, FBXO11, THADA, Hers, kkv, CG1172, bug, Diap2, Spec2, RpL13A, Dph4,
mi, RabX1, PDCD-5, MED10, Hsc20, RabGGTb, Sbat, Prx6a, Lnk, smg, CG5087, Lac, CG4036, fy, emb, aPKC, PolrMT, CG14339, PDZ-GEF, mEFTs, Dhc36C, alph, CG31041, Mpcp2, CG43246,
pod1, Dpit47, C3G, Adf1, sowah, dre4, l(2)gd1, Reps, CG15011, CG1309, RpL41, NaCP60E, pll, TfIIA-L, inc, CG14795, Sxl, MCU, Frl, CG13484, tral, sti, RpL17, CG9801, Nasp,
Mnn1, CG3356, Or9a, Neb-cGP, klar, BORCS6, Svil, Pi3K68D, JMJD6, Muted, CG7071, SMC1, Hsp68, CG5674, Dronc, CG6685, Sf3a1, Irc, prd1, HisCl1, Galphai, spg, CG2875, AstA-R1, ERR,
Atg18a, CG6345, Dis3, Rrp5, qless, mRpL32, Ltn1, CG9300, Apc, Pde11, CG15160, Fib, CG3085, cmet, cana, CycT, cic, Ntan1, Hrs, gry, CG32276, CG9171, Mgat1, CG43308, bol,
VhaAC45, Dhpr, Gnptab, Pomp, kibra, pnut, Top2, CG10026, mkg-p, Tpt, CG13667, Nsun5, CG42359, LeuRS-m, Dhc64C, CrebB, Sulf1, polo, dome, Ubqn, nanos, CG11779, Cbl, SsRbeta, Pgm1,
mam, N, CG32473, prod, htk, Dpm3, RpL7, Ripalpha, stau, Spn55B, CG31122, CG10864, Hsp70Ba, cpo, tHMG1, CCT1, Taf7, EMC1, fra, ATPsynO, Pep, CG31457, cos, Dhx15, RN-tre,
Past1, Rop, Ras64B, beta-PheRS, HIP-R, Os-C, CD98hc, lectin-22C, Su(dx), RpL6, Tpr2, CG8010, CG31522, CG31637, trx, CG8516, Rpn10, shot, ush, Cftr, CG14657, wuho, Top3beta, Sirup, CG7227,
Esyt2, Sema1b, HPS4, CG42561, Socs16D, Set2, CG1998, cyst, CG11857, TAF1B, Invadolysin, CheA56a, CG30122, Oatp30B, Mob2, CG7394, l(2)05714, CG14043, tko, indra, Sry-delta, CG31683, CG18858, Nf1, CG2224,
CDase, fry, CG16717, rdgB, CG12054, ATPsynC, mRpS26, CG13698, pall, CG6420, CG14244, hdm, Ykt6, CG3760, CG30427, neur, hyx, CG13784, Letm1, Ir60b, larp, csw, Rbsn-5, PAPLA1, Unc-115a,
put, His4r, CG31687, Epg5, CG6621, galla-1, exu, NUCB1, CG5885, CG4598, spas, Miro, CG3894, CG12848, CG8155, Arf6, mTTF, hoip, Pka-C1, xmas, baz, CG11788, CG10444, Orc5, Arpc1,
Ets97D, Cpsf160, Asx, vri, RpS21, CG3104, CG2991, spirit, CG12065, mor, Phm, Pask, Hel89B, Ogdh, CG5757, CG5098, ND-20, Hipk, Cypl, lap, Mapmodulin, CG10055, MED7, Cap-H2, ssh,
Nmnat, Gint3, CG42306, Ipp, stx, ras, Srp54k, Gen, bigmax, Hmu, CG33170, CG33169, Sf3b1, Nle, dgt3, Prosalpha3, spin, dmpd, RIOK2, GlnRS, osa, Pxt, RpS26, Tdg, Pur-alpha,
sra, Bin1, Hsp70Bb, RpL18A, MESR4, RpL24-like, CG5276, Wdr92, Prestin, drongo, MESR6, Cdc23, eIF3d1, GILT2, Cyfip, Fkbp39, Pax, CG13085, Alp12, Coq7, Pym, CstF64, CG31224, Aps, Rho1,
CG8414, CG3626, mRpL42, PIG-N, su(w[a]), Spn88Eb, Mau2, unk, WASp, cindr, Prx2, dom, CG30394, CG44001, CG44000, CG33995, CG31650, RpL24, CG16957, G9a, CG3038, Pp1-Y1, Polr2F, CG2790, CG12851,
Lam, Hel25E, Flo2, CG32590, Grx5, Cks30A, eIF4G2, CG33111, Rpp20, COX6B, CG33932, CG18809, UQCR-Q, CG34250, Snp, CG13501, Sos, CG16888, Chchd3, mthl14, E(bx), Kif3C, CG32017, wkd, pkaap,
crp, SmE, CG34132, alpha-Man-Ib, Pdhb, CG6479, dUTPase, Art8, Jasper, CG15528, Srg3, Tsp96F, SppL, smo, CG17078, Tfb1, Arc2, form3, Cpr65Ec, RpS25, CG4820, anchor, Vps60, CG42268, Hsp60A,
CG8026, Eip63E, COX7AL2, CG13293, Pex1, CG6791, CG9018, ACXD, mRpL53, CG33155, AGO1, Gga, DEF8, pds5, Mppe, CG15118, CG15111, MED19, CG7430, Hsc70-4, Drp1, Vps16A, TrpRS, mim, CheB42c,
Rab35, ball, His2Av, porin, SmydA-3, Uba5, RhoGAP19D, CG1812, Hacd2, vas, solo, TfIIS, Pglym78, CG11882, CG6999, CG12163, CCT2, Rpn1, upSET, smash, Nprl3, CG9776, CG14645, dod, Ptp61F,
312, fdl, RhoGEF3, thoc6, CkIIbeta, NAT1, Poc1, PpV, rngo, Cdc50, Tapdelta, px, CG11362, Rpn9, Hmgcr, CG13917, Smg5, Ance, Nf-YA, Cyt-c-p, Bet3, Rtf1, RpL22, tej, jumu,
AMPdeam, su(sable), CG10874, psidin, PIG-L, Ptpmeg2, CG5214, CG17734, trio, Cerk, CG9205, mys, fs(1)h, RNASEK, zip, uzip, udd, Cul4, Polr1H, yps, p23, tinc, Alg1, mlt, CG10600,
E(Pc), Caf1-55, CG31344, Ythdc1, CG12010, RpL34b, CG8132, CG45085, Pat1, Sirt1, DnaJ-H, osp, Rab30, Caper, Fbxo42, CG3045, chk, CG45092, mRpS21, dock, Droj2, CG3862, 18w, lva, rdgBbeta,
CG5721, Su(var)2-HP2, Sec61beta, Elp5, CG1275, Regnase-1, aqz, sba, CG31141, Hr39, CG31626, Sgf29, RpL29, Sf3a2, RtGEF, La, CG42588, Hacl, Ca-beta, cno, Boot, Capr, phtf, retm, frj,
CG4364, Syx1A, alc, CG8788, CG44286, zf30C, ftz-f1, RhoGAP93B, Ire1, Mrm2, Mtch, Mkp, CG34140, CG15629, MED14, Hmt-1, dco, kuk, Keap1, CG32409, MED4, gpp, Dmtn, mRpL55, cdi,
ATPsynD, Men-b, CG6051, CG3808, Hmbs, CG2211, CG6962, CG31368, Rbf2, CG32856, apt, CG30184, CG1354, RpS13, CSN8, Cpsf5, CG4022, Nnf1a, HnRNP-K, pcs, wdb, pins, sgll, CG2993, PRL-1,
EndoGI, Ntf-2, CG34117, snRNP-U1-70K, mbc, Nup98-96, Echs1, Gdi, CG33298, CG2017, Vps36, Liprin-beta, sta, Lrr47, Fatp1, Cdc27, ACOX1, Remo, CG34277, CG31542, vimar, CG30156, CG17002, Dredd, pAbp,
bel, for, glec, sofe, CG2186, Bre1, CycA, slpr, mbt, EndoA, CG14292, ScsbetaA, TppII, ND-MWFE, CG12219, CG5056, bs, CG3529, Dus1, Ugt316A1, Sfxn2, simj, P58IPK, mib1, CG9902,
egl, PolI, RpL19, CG3776, Lasp, Dab, CG43954, milt, CkIalpha, Alg9, pns, CG12091, Rab21, Coa7, plu, RpS18, PCNA, CG8908, Sgt1, CG4293, Appl, Sec24CD, cass, ps, CG4049,
CG3253, Srrm1, CG6923, CG43062, cnn, Golgin97, jagn, atms, CG44088, Taf1, Baldspot, mRpS11, Ns1, tefu, mus301, Setx, CG10011, Atox1, robo1, CG7326, Dora, RpL27, CG13560, Khc, CG33017,
ZnT63C, CG14968, tok, CG13630, RasGAP1, CG11398, betaCOP, XNP, CG5116, CG42488, Prosalpha7, CG1671, mRpS30, Paf-AHalpha, E2f1, RpLP0, CG7130, pr, neb, CG11030, raskol, CG8173, siz, CG10581, PlexB,
Cpsf6, Lipt2, CG14650, scra, CG1360, alphaTub84B, Tailor, wcy, shtd, CG6299, CG6294, CG4949, ome, yem, Ctl2, CG7650, wac, DIP2, rumi, Usp12-46, CG7029, CG32264, Polr2J, CG15141, CG5292,
SREBP, Gyc76C, CG42637, CG11444, msn, RpL8, AdipoR, Sac1, Psf1, CG32318, mtgo, wapl, kuz, B4, eIF3f1, woc, CG3631, drpr, schlank, Spt6, tth, Tango2, bocks, CG8312, homer,
Liprin-alpha, Lkb1, CG9588, pelo, plx, Rab23, KrT95D, Rubicon, r-l, dmrt93B, Myo31DF, CG6094, eIF3a, CG1074, CG7879, Tmep, Tsr1, Not1, Nt5c, Scm, Dh44, Sec8, fl(2)d, CG13339
